epiphyseal dysplasia
Homo sapiens, Harmonizome dataset HPO Gene-Disease Associations

Link: http://compbio.charite.de/hpoweb/showterm?id=HP:0002656
Set type: phenotype
Association: gene-phenotype associations by mapping disease genes to disease phenotypes
Measurement: association by data aggregation

Genes (14):
EIF2AK3, XYLT1, COL9A3, COL2A1, COMP, MATN3, CDKN1C, ARSB, COL9A1, COL11A2, COL9A2, TMEM165, TRPV4, FLNB
